Set: Sulfatase
Species: Homo sapiens
Database: Harmonizome dataset InterPro Predicted Protein Domain Annotations
Link: https://www.ebi.ac.uk/interpro/entry/IPR000917
Set type: protein domain
Association: protein-protein domain associations by sequence similarity to domain signatures
Measurement: association by computational motif search

Genes (17):
ARSI, GALNS, ARSF, ARSJ, IDS, ARSH, ARSA, SULF1, STS, SULF2, GNS, SGSH, ARSK, ARSG, ARSL, ARSD, ARSB
